Set: MP_ABNORMAL_T_HELPER_1_PHYSIOLOGY
Species: Mus musculus
Database: MSigDB 2026.2.Mm, Mammalian Phenotype Ontology
Description: abnormal function of the type of T-helper cell whose cytokine production favors cellular immune responses and delayed type hypersensitivity
Exact source: MP:0005465

Members (49):
Btn2a2, Rgs16, Mpz, Nos2, Pou2af1, Il6, Aire, Mog, Il21r, Crtam, Ciita, Nod2, H2-DMa, Cebpb, Stat4, Ripk2, Ptx3, Npy1r, Gadd45g, Rag2, Il20rb, Rcan1, Map3k4, Trim27, Gadd45b,
Zbtb46, Irf5, Mapk14, Cxcr2, Pdlim2, Tlr9, Il27ra, Usp15, Il12b, Ahnak, Samsn1, Cd74, Tyk2, Nfatc2, Flt3l, Cd276, Cd44, Il18r1, Cd28, Cd247, Il18, Tnfrsf21, Nme2, Gkn2
